Organism: Drosophila melanogaster
Source: Gene Ontology annotations
Aspect: biological process
Evidence codes: IBA biological aspect of ancestor; IEA electronic annotation; ISS sequence or structural similarity

Genes annotated directly (3):
- CYLD (Cylindromatosis): involved in, IBA
- trbd (trabid): involved in, ISS
- CG2224 (uncharacterized protein): involved in, IEA

GO term: protein K63-linked deubiquitination
A protein deubiquitination process in which a K63-linked ubiquitin chain, i.e. a polymer of ubiquitin formed by linkages between lysine residues at position 63 of the ubiquitin monomers, is removed from a protein.
Identifier: GO:0070536
Parent terms: is a protein deubiquitination
